GO term: protein tyrosine phosphatase activity
Species: Schizosaccharomyces pombe
Database: Gene Ontology annotations
Description: Catalysis of the reaction: protein tyrosine phosphate + H2O = protein tyrosine + phosphate.
Identifier: GO:0004725
Parent terms: is a phosphoprotein phosphatase activity
Child terms with annotated genes: non-membrane spanning protein tyrosine phosphatase activity (1); MAP kinase tyrosine phosphatase activity (3)
Aspect: molecular function
Evidence codes: IBA biological aspect of ancestor; IDA direct assay; IEA electronic annotation; IMP mutant phenotype; ISO sequence orthology; ISS sequence or structural similarity

Genes annotated directly (9):
- pyp1 (protein tyrosine phosphatase Pyp1): enables, IDA (has input wee1) PMID:8256510; IEA; IBA
- ibp1 (Cdc25 family phosphatase Ibp1): enables, IEA; IBA
- pyp3 (protein tyrosine phosphatase Pyp3): enables, IDA (has input cdc2; part of positive regulation of G2/M transition of mitotic cell cycle) PMID:1464318; IEA; IBA
- clp1 (Cdc14 family protein phosphatase Clp1): enables, IEA
- stp1 (protein tyrosine phosphatase Stp1): enables, IDA PMID:7498507; IDA PMID:7654712; IMP PMID:7961734; IEA; 1 more
- pmp1 (dual-specificity MAP kinase phosphatase Pmp1): enables, IEA
- SPOM_SPBC17A3.06 (phosphoprotein phosphatase): enables, IEA; ISO
- pyp2 (protein tyrosine phosphatase Pyp2): enables, IDA PMID:1464319; IDA PMID:8256510; IEA; IBA
- cdc25 (protein tyrosine phosphatase Cdc25): enables, IDA (has input cdc2; part of positive regulation of G2/M transition of mitotic cell cycle) PMID:1464318; IDA (has input cdc2; part of positive regulation of G2/M transition of mitotic cell cycle) PMID:1703321; IDA (has input cdc2) PMID:1756737; IDA (has input cdc2) PMID:1819507; 4 more
